Organism: Mus musculus
Source: MSigDB 2026.2.Mm, GO biological process

Members (16):
Capn2 Dgkh Plch2 Erbb4 Nr1h4 Pitpnm1 Rab38 Htr2c Pcx Pitpnm2 Adgrf5 Htr2a Fabp3 Chp1 Acsl3 Htr2b

Set: GOBP_POSITIVE_REGULATION_OF_PHOSPHOLIPID_BIOSYNTHETIC_PROCESS
positive regulation of phospholipid biosynthetic process
Exact source: GO:0071073
